# SPG11

Organism: Homo sapiens
Source: miEAA, NPInter precursor

microRNAs (2):
- hsa-mir-181c
- hsa-mir-181d
